Organism: Homo sapiens
Source: Alliance of Genome Resources disease annotations
Evidence codes: IAGP association of genotype and phenotype

Associated genes (1):
- SYNGAP1 (synaptic Ras GTPase activating protein 1): implicated, IAGP

Disease: autosomal dominant intellectual developmental disorder 5
An autosomal dominant intellectual developmental disorder that has material basis in an autosomal dominant mutation of the SYNGAP1 gene on chromosome 6p21.32.
Identifier: DOID:0070035
Synonyms: autosomal dominant mental retardation 5; autosomal dominant non-syndromic intellectual disability 5; INTELLECTUAL DISABILITY, AUTOSOMAL DOMINANT 5; MRD5; SYNGAP1-RELATED CONDITION; SYNGAP1-RELATED DEVELOPMENTAL AND EPILEPTIC ENCEPHALOPATHY
Parent terms: is a autosomal dominant intellectual developmental disorder
